Borreliella afzelii PKo: curated Gene Ontology annotations
Source: UniProt-GOA
Evidence codes: EXP inferred from experiment; ISS sequence or structural similarity

glycerol kinase activity (molecular function, GO:0004370)
- glpK (Glycerol kinase): enables, ISS

glycine-tRNA ligase activity (molecular function, GO:0004820)
- glyQS (Glycine--tRNA ligase): enables, ISS

protein dimerization activity (molecular function, GO:0046983)
- glyQS: enables, ISS

cell surface (cellular component, GO:0009986)
- ospC (Outer surface protein C): located in, EXP PMID:1560779; located in, EXP PMID:8478108

glycerol metabolic process (biological process, GO:0006071)
- glpK: involved in, ISS
